microRNA set: positive regulation of cellular response to X-ray (GO:2000685)
Species: Rattus norvegicus
Database: miEAA, GO Annotations indirect mature

microRNAs (1):
- rno-let-7d-3p
